intrinsic apoptotic signaling pathway in response to hydrogen peroxide
Sus scrofa, Gene Ontology annotations

The series of molecular signals in which an intracellular signal is conveyed to trigger the apoptotic death of a cell. The pathway is induced in response to hydrogen peroxide (H2O2).

Identifier: GO:0036481
Synonyms: hydrogen peroxide-induced intrinsic apoptotic signaling pathway; intrinsic apoptotic signaling pathway in response to H2O2
Parent terms: is a intrinsic apoptotic signaling pathway in response to oxidative stress; part of hydrogen peroxide-mediated programmed cell death
Aspect: biological process
Evidence codes: IEA electronic annotation

Genes annotated directly (1):
- PDCD10 (programmed cell death 10): involved in, IEA
